protein localization to actin cortical patch
Saccharomyces cerevisiae S288C, Gene Ontology annotations

A process in which a protein is transported to, or maintained in, an actin cortical patch.

Identifier: GO:0044379
Synonyms: protein localisation to actin cortical patch
Parent terms: is a protein localization to cell cortex; is a protein localization to actin cytoskeleton
Aspect: biological process
Evidence codes: IMP mutant phenotype

Genes annotated directly (2):
- ABP1 (Abp1p): involved in, IMP (has input PRK1) PMID:10087264; IMP (has input ARK1) PMID:10087264; IMP (has input PRK1) PMID:11668184; IMP (has input ARK1) PMID:11668184; 1 more
- BSP1 (Bsp1p): involved in, IMP (has input CAP1) PMID:38088874
